Therapeutic Target Database, clinical trial target

Drugs by highest clinical status
Phase 3: ION373

Function: GFAP, a class-III intermediate filament, is a cell-specific marker that, during the development of the central nervous system, distinguishes astrocytes from other glial cells.
Class: mRNA target
Synonyms: GFAP (mRNA)
Gene: GFAP
Target: Glial fibrillary acidic protein messenger RNA (GFAP mRNA)
